Disease: Uterine Corpus Sarcoma
Species: Homo sapiens
Database: DisGeNET, all sources
UMLS: C0338113
Class: Neoplastic Process

Score below 0.1, mostly text-mined (30):
ME1, MKS1, YWHAE, ALK, DCK, EPHA3, HMBS, HPRT1, RPSA, LDHA, LRP1, MSH2, ABCB1, PTEN, PTPRA, SCN1A, SMARCA4, TBP, TP53, UBC, MVP, AKT3, PGRMC1, TBC1D9, SMUG1,
WT1-AS, BCOR, PPP1R2C, NACC1, NUTM2A
